Organism: Homo sapiens
Source: Enrichr library Rummagene signatures
Set type: gene sets mined from supplementary tables of open-access papers
Resource: https://rummagene.com/

Labelled up (130):
ACTA1 ACTC1 AGT ALB AMBP AMPD3 ANAPC5 APOA1 APOB APOH ARFGEF3 ASNS C4A C4B C4B_2 C5 C7 C8A C8B CA2 CCN1 CFH CFI CHTOP COCH
COLEC10 COLEC11 COMMD10 COMP CORO6 CP CPB2 CPN2 CSRP2 DNAAF2 DPH2 DSE EPB42 F10 F2 F9 FAP FBP1 FETUB FN1 FYTTD1 GATAD2A GC GCLM GLUD1
GLUD2 GOLGA1 HABP2 HAPLN1 HBB HBD HGFAC HPX HSD3B1 HSD3B2 IGFALS IGLL1 IGLL5 IL6ST ITIH2 ITIH3 KNG1 KRT75 LCAT LSM5 MASP1 MED4 MFGE8 MMRN1 MPEG1
MST1 MST1L MTR MYL4 NEO1 NEXN NSMAF OIT3 PCLO PLG PROC PROS1 PROZ PSCA PTPRS RAF1 RARRES2 RASAL2 RBP4 RPL15 RPL24 RPL28 RPL34 RPL4 RPL6
RPL7 RPL8 RPS2 RSL1D1 SCD SERPINA1 SERPINA10 SERPINA5 SERPIND1 SERPING1 SFSWAP SLC25A32 SLC39A3 SLC4A1 SMOC2 ST7 TAGLN TAMM41 TIMD4 TRABD TRIM13 TSPO2 TTR UBXN6 VCAM1
VCAN VMO1 VNN1 VPS54 VTN

Gene set: PMC7367319-12864 2020 6855 MOESM3 ESM.xlsx-up-Gene Name
Study: PMC7367319
